MP:0002734 abnormal mechanical nociception
Mus musculus, Enrichr library MGI Mammalian Phenotype 2017

Set type: genes associated with a phenotype

Genes (18):
- Stoml3 (stomatin (Epb7.2)-like 3)
- Asic3 (acid-sensing ion channel 3)
- Trpv1 (transient receptor potential cation channel, subfamily V, member 1)
- Il6 (interleukin 6)
- Phf24 (PHD finger protein 24)
- Scn11a (sodium channel, voltage-gated, type XI, alpha)
- Scn9a (sodium channel, voltage-gated, type IX, alpha)
- Trpa1 (transient receptor potential cation channel, subfamily A, member 1)
- Trpv4 (transient receptor potential cation channel, subfamily V, member 4)
- Bdkrb1 (bradykinin receptor, beta 1)
- Usp14 (ubiquitin specific peptidase 14)
- Mmp24 (matrix metallopeptidase 24)
- Gabrr1 (gamma-aminobutyric acid type A receptor subunit rho 1)
- Oprl1 (opioid receptor-like 1)
- Crip2 (cysteine rich protein 2)
- Pnoc (prepronociceptin)
- Col1a1 (collagen, type I, alpha 1)
- Hdc (histidine decarboxylase)
